Gene set: PMC4726337-srep19705-s2.xls-down M IFN-γ LPS Vs M --Unnamed 16
Species: Homo sapiens
Database: Enrichr library Rummagene signatures
Study: PMC4726337
Set type: gene sets mined from supplementary tables of open-access papers
Resource: https://rummagene.com/

Labelled down (804):
CCDC13, FAM110A, AFTPH, RAB4A, HIBADH, SPARC, TPT1P8, CRLF3, NRXN3, TSKU, OR4M1, DNAJC4, MSTO1, LINC02210-CRHR1, CASTOR2, PAX8, SMTN, CLMN, MED24, POU4F3, PDCD6, ERMAP, THRB, UHRF2, PIGX,
TPP1, FGF13, DCC, ITGAD, ST3GAL6, TFIP11, MST1R, ASB15, TPM1, SKA2, GABRB3, SLX1A, SLC12A2, CBFA2T3, WWTR1, GAPDHS, MIB1, MALRD1, IDS, MADD, PELI3, TBXAS1, SLC22A4, TNRC6C, KCNC4,
CLCA4, BTN2A3P, HDAC7, EEF2KMT, SEC61G, SLC9A3, PTPRE, RXRG, FXYD6, PPP1R9A, RC3H1, CATIP, USH2A, TMEM44, STX2, CFAP61, SEMA6A, HNRNPM, JMJD1C, ANO3, AQP2, GTF2I, RSBN1L, USP38, THBD,
HIPK1, LOXL4, PLCH2, ALG1L2, MATR3, BDNF, MTAP, RIC1, ARRDC3, STAM, GTSF1, CCDC180, SRP54, MPC1, OR2A1, NRG2, WWOX, KRTAP5-7, KALRN, AHI1, TEPSIN, PCDH15, H2AZ1, TRIM7, SFT2D1,
ID2, RASAL2, RNF125, LY86, TRIM37, CENPH, FOXP4, DENND2B, SPECC1, ANKRD17, PTPN21, HDGFL3, IPO7, OSBPL10, LIX1L, CDH12, ANKRD34C, THY1, LRRK1, SCGB1A1, RTN3, SPATA2L, PFKL, CHD1L, TESC,
ZFAND2A, TTC7A, ZFHX3, GTF2F1, CTAGE8, CCDC178, ITGA9, HNF1A, DEDD2, ISX, TAP1, MUC20, COCH, RASSF8, BARX1, MMAB, PTK7, SPAG5, CALHM2, KBTBD11, BAZ2B, INTS9, KLHL6, TMEM260, SULT1A1,
MSLN, COA6, KLHDC9, GGA3, CHKA, NOMO2, CDH4, STAB2, DPP3, GLYCTK, STAG1, UBAC2, GATA6, CLRN1, DHRS4L1, LNX1, GNG5, ATOSA, SPINK13, RECQL4, CYFIP2, PHLDA3, GCSH, HOXD9, CCNB1IP1,
ITPA, COL16A1, ST3GAL3, PROSER2, TSHZ2, FSTL4, SGCA, SLX1B, VEPH1, VIM, ZNF710, MYBPC1, ITGA3, DISC1, TMEM178B, TEAD1, WEE2, PCSK6, CYLD, ZIC4, KCNC2, MAFG, CHAC1, FZD4, INAFM1,
FGF1, CHRNA1, SLC66A2, FMO2, AEBP2, ZNF608, CHURC1-FNTB, MLIP, DIS3L, SOCS2, VAV3, ATP5MG, KRTAP5-2, MAPKAPK5, SCOC, ADGRG1, OR13G1, C2CD5, IFT88, RABL2A, TRDN, MARVELD1, OR4M2B, CTAGE1, SEPTIN4,
BTN2A1, ALG1, DNPEP, TP73, ZNF536, NR6A1, NPHP3, TMEM132D, ANKHD1-EIF4EBP3, METTL14, CTAGE9, SLC29A3, BRI3BP, LDLRAD3, ING5, UXT, DYM, DDX6, MBP, LOXL1, FAM222A, ADCY6, TMEM184B, KYNU, ZBTB37,
ADIPOQ, SIRPG, PDK1, NLRP14, P4HA2, CRHR1, APOM, BLM, CRTAC1, RNF32, CIRBP, CADM1, TEKTIP1, FBXO46, FAM86B1, ITGA6, DENND11, CALCOCO1, PTPRD, GORAB, NUP62, FAM170B, PDE4B, FAM151B, NOMO3,
CASTOR3P, CTTNBP2NL, XRRA1, KBTBD7, BRPF3, NKX2-4, ADAM15, APH1A, DNM3, FAM171B, OR2F2, NEGR1, SYT9, SEPTIN11, ADAM9, MUC19, SATB2, CLASP1, HCN4, BACH2, CLDN14, DHRS4L2, KIF23, RBM39, EOLA2,
BANP, PAQR5, ATF5, THADA, ZFPM2, TAPT1, ATP6AP1, CARHSP1, PDE6B, EMX2, SRGAP3, ERICH3, SELENOW, PGAP2, FRMD4A, RCCD1, EDRF1, RCAN3, OR2F1, LRP4, TMEM39B, SLC47A2, CCDC18, PRKG1, PPM1E,
ZBED5, NCKAP5, KRTAP5-10, ANKRD6, CALHM1, BCL7A, NHSL1, AFF2, HCCS, PAPLN, PARM1, PLSCR3, TTC36, NUDT22, TMEM278, SLC25A29, PCBP1, RIMS2, ASIC2, TPT1, PRDM8, FAM3D, SMCHD1, KREMEN1, BCAN,
SMAD1, ANKRD13D, ARHGEF26, ACOT11, KIF2C, WRN, INTU, NCKAP1L, PKHD1, POLR1H, HOXA6, SETD1B, CCNQ, ANKRD16, FSD2, DDIT4L, SNAPC2, SCRN1, SLC3A2, CPB2, RSAD1, SLC9A9, IGLL5, NFATC3, SMYD3,
PPT2, CACNA1A, ARHGEF5, CDIPT, DSEL, DPP10, ACTG1, CDH13, TMEM191B, SPINK7, SEL1L3, ZBTB20, IFNAR2, PPFIBP1, MFSD12, CA2, PRSS21, PTGER3, RBMS3, SULT1A2, LGALS3, ARIH2, BCAR3, NAV1, SLC7A8,
KCNQ5, LSG1, CACNA1S, CD81, RPS2, OGFR, SLC1A7, GFOD2, NEK6, TRNAU1AP, FIP1L1, PSME4, NEK11, ESAM, MAPKBP1, BHLHE40, DNAJC27, FOXP1, ARHGAP15, SP2, DLG5, SLC30A5, LAPTM4A, PEMT, VAC14,
LENG8, CA5B, KANSL1, HDAC2, YIPF4, TIFAB, BTN2A2, TMC3, HS2ST1, JMJD8, GLIS3, POU2F2, MAP4K3, ANKHD1, CYP11A1, PPM1A, TCP11L1, CTAGE6, GNG5B, DESI2, DDN, ARAP1, ACTA2, BRD3, SKIDA1,
POLR3E, PPP2R5C, MARK1, OR2A42, IPO9, CNN3, HM13, FNTB, ALX3, CYSRT1, UROD, PINX1, MTRF1, GATD1, CD164, CAPN7, ATP5MGL, PRKG2, PTPRN2, ZNF341, TMC7, KLHL8, CEBPA, SULT1A4, FCRL3,
ALG8, ADK, NUP107, SLC25A28, ZNF775, EXD2, MYG1, ASIC4, DLGAP1, SLC25A34, CDC42EP3, ASAP1, TRIM13, NPAS2, TEX14, MMP25, SLX4, FAM78B, MICOS10-NBL1, ZMYND8, CHMP1A, HOXA2, COL6A2, EVL, GDF11,
MICOS10, PDCD4, EOLA1, BCDIN3D, SLC2A1, SLC47A1, GPR84, RPL31, ADO, SYNM, RAI1, EI24, PSMB8, PMEPA1, MOB2, TAB1, CNPY2, ZNF513, CD247, THOC7, MYOM3, ZBED3, TTBK2, SLC4A9, CHD7,
SLC44A3, TMEM200C, PRKCZ, ADAMTS17, GRM7, SORD, NAPRT, PMP22, APLP2, HOXA5, PI4K2B, FAM219B, ZRANB1, LMNTD1, NFIB, LETM2, CCM2L, AGBL1, SPEG, BAG6, LDLRAD4, ITFG2, MRPS2, IP6K2, S100A4,
KMT2A, TMEM202, TPCN2, SND1, REV3L, BEND7, XPC, POLG, COQ7, OR4M2, GOLGA7B, CFLAR, SLC22A5, CCNF, HOXA10, UBE4A, PKD1, RRM1, CACNA1G, WAPL, HOXD8, PSMB7, TSNAX, KIRREL1, GASK1B,
DLG3, LMF1, PPP2R5A, RBP2, BCL11B, RIC3, PRKAG3, CYRIB, GALNTL6, ZZEF1, THEM6, MACROH2A1, MRPS22, CYP46A1, CLCN7, SNCAIP, LGR4, S100A3, SSH2, MRPL23, GMPPA, PRKCH, HOXA3, PRDM2, RUNX2,
BACH1, DSG1, RAP1A, ATP13A5, ZNF385A, L3MBTL4, ITGA5, BLTP2, NSG2, MVD, CACNB2, DIPK1B, FZD6, ITGAV, SLC9A7, LPIN2, TRAF7, AFMID, CACFD1, AGAP1, GABRP, TBC1D10C, TNK1, CA3, G2E3,
CFAP95, ISM1, ITGB2, DCUN1D2, PTPRM, DTD2, MIA2, MACROD2, INPP5A, TMEM161B, SNX31, NUP214, DUSP5, SIRPB1, HAND2, PPP1R14B, ZNF263, CERS3, CEP170, TAB2, RUNX1T1, ZNF248, RSKR, MICAL2, RBMXL2,
HIVEP3, DHCR24, SULT1A3, FXYD6P3, MMP19, CTAGE4, ESR1, SEPTIN7, SLIT3, UNK, PANK1, CDK10, PRKAG2, CHRNA4, MYO1D, PRDM6, CTAGE15, TRIM25, GALNT14, LRP8, WDR77, G6PC3, TMEM254, RBPMS, TMEM147,
CBR3, SLC39A13, TENM4, SLC38A6, FMR1, LRRC75A, DUSP16, FRMD6, GPC6, DST, PLXNC1, CMTM8, ELFN1, FAM86B2, KCNMB1, POLD1, TTC28, SLC25A21, CLN8, DPY19L4, RAB11FIP2, FHL1, OR6F1, TCIRG1, AVL9,
SETD4, SSTR5, CDC50A, EIF2B2, TMEM218, PFDN5, AGK, INO80D, WARS2, PSMG3, NTM, FCRL5, NAPA, FAM151A, R3HDM2, HAPSTR1, SH3RF3, STUB1, EMSY, LIMS1, CACNA2D4, NOL4L, RCC1, EPHA1, LINGO1,
DUSP19, TMEM26, FKBP14, NBL1, TBC1D22A, CCDC107, HOXA4, KCNIP1, EEF1E1, TMEM191C, HOXD1, TRAF4, MRC1, TTC22, CPA6, TFAP2A, CSRP1, TECR, MRGPRF, MCTP1, PHF12, RABGAP1L, DHRS4, STARD7, AKNAD1,
GRID1, IQUB, LARGE1, BOLA3, MLEC, TMEM256, TSPAN3, USP3, CEP250, DR1, GMEB2, KCNMB2, KCNRG, IGLL1, KATNIP, GLRX5, ANKRD42, NOMO1, MEF2C, SARNP, RABL2B, SNX17, CREM, FXYD2, IL4I1,
OSBPL1A, DIS3L2, WIPF1, PRRX2, ARHGAP22, ZFTA, MCPH1, TMEM82, FKBP4, GALNT12, RUVBL1, CS, UXS1, STRBP, LRIG2, ELAPOR1, RALY, PPP4R1, SPTBN5, CLPB, MYO3B, NT5C3B, UBN2, COLEC12, MAZ,
CHMP6, VEGFC, BLOC1S5, LRMDA
